# Delta4-3-oxosteroid 5beta-reductase activity

Organism: Rattus norvegicus
Source: Gene Ontology annotations
Aspect: molecular function
Evidence codes: IEA electronic annotation; ISO sequence orthology

Catalysis of the reaction: a 3-oxo-5beta-steroid + NADP+ = a 3-oxo-Delta(4)-steroid + H+ + NADPH. The enzyme from human efficiently catalyzes the reduction of progesterone, androstenedione, 17alpha-hydroxyprogesterone and testosterone to 5beta-reduced metabolites; it can also act on aldosterone, corticosterone and cortisol, but to a lesser extent. The bile acid intermediates 7alpha,12alpha-dihydroxy-4-cholesten-3- one and 7alpha-hydroxy-4-cholesten-3-one can also act as substrates.

Genes annotated directly (2):
- Akr1c3 (aldo-keto reductase family 1, member C3): enables, ISO
- Akr1d1 (aldo-keto reductase family 1, member D1): enables, IEA

Identifier: GO:0047787
Synonyms: 3-oxo-5beta-steroid:NADP+ delta4-oxidoreductase activity; 3-oxo-Delta(4)-steroid 5-beta-reductase activity; 3-oxo-Delta4-steroid 5beta-reductase activity; Delta4-3-oxosteroid 5-beta-reductase activity
Parent terms: is a enone reductase activity
